Organism: Homo sapiens
Source: MSigDB 2026.2.Hs, GO molecular function

Members (29):
ABCA1, ANK3, AP4M1, AZGP1, BLOC1S3, MCL1, PEX10, PEX12, PEX13, PEX14, PEX2, SEC61A1, SEC61A2, SEC61G, SEC62, SORL1, TIMM17A, TIMM17B, TIMM22, TIMM23, TIMM23B, TIMM8B, TMED10, TOMM20, TOMM22,
TOMM40, TOMM40L, TOMM7, TOMM70

Gene list: GOMF_PROTEIN_TRANSPORTER_ACTIVITY
protein transporter activity
Exact source: GO:0140318
